Regulator: EBF1 (EBF transcription factor 1)
Organism: Homo sapiens
Source: RegNetwork

Targets (1215):
ZFAND5, NAGLU, RPL36AL, ELL3, ALDH1A3, MIR4492, FCGR2B, PRRT2, IL16, PAG1, CDC73, ADRB2, AGR3, NUCLEOLIN, PLD4, SLC25A42, NEK6, DMKN, IL13, CD44, PSTPIP1, C19orf33, ZNF496, TRIM38, ZCCHC4,
JMJD6, ROCK1P1, KRT18, TSNARE1, HLA-DPA1, CD72, PLAGL2, CATSPER2, ST14, KLK10, NAA16, GPR148, EGOT, IFIT3, CHD3, MCCC1, SH3GLB1, TMEM79, GIMAP8, MBD6, LRRC42, RPS11, P2RY2, MUSTN1, GEN1,
CD300A, DPH6, RGL3, CORO1A, ATF5, SLC10A2, CYB561, NHEJ1, RDX, CD83, GEMIN7, HORMAD2, ECE1, TCIRG1, CRYZL1, CASP7, GFI1, RGS12, COQ9, KSR1, GSC, TWF2, FAIM, CHD6, GPX4,
SLC27A1, SPDEF, COX14, CEACAM19, YAP1, TBC1D1, PERM1, NACC1, RGS10, LAPTM5, STRIP2, ZFAT-AS1, OR52N2, ANKRD30BL, LSR, LOC100130992, HCAR2, IL1R2, TIMM44, UBN1, HLA-DQA2, FTH1, SIRAL1, PSMB9, HVCN1,
STK40, GNA15, MLEC, SSH1, SASH3, CBFA2T3, TNF, TLR7, WDR93, CXCR1, COL9A2, EIF1AD, PGK1, TRIM69, TSPOAP1-AS1, FAM185A, IRF2, LITAF, TANC2, BMP7, PAX5, DDX47, LIPH, KLF1, D2HGDH,
TGFB1I1, APOBEC3H, AFTPH, CCDC88B, CLNK, LINC00933, NEDD4L, ARHGEF7, CD79A, FBXW7, KIAA0930, CTRC, ELAPOR2, TRPV3, RRAGC, TBXA2R, ITM2A, CDKL1, NABP2, TMEM42, MEF2D, UPF2, HSH2D, DYNLT1, VSIR,
TRMT1, ANXA8, LOC730668, SLC9A5, NTPCR, LTB4R2, NRXN3, GSDMA, IL4I1, IKZF3, DARS1, TEX46, FKSG29, DNMT1, PGLS, METTL21A, MX2, FABP6, PTPN6, SIPA1, PERP, IL10RB-DT, FMN1, NEURL4, HSF1,
RARA, NFKB2, IZUMO4, TCN2, RASGRP2, JUP, IRAG2, IL11RA, ITGB4, RECQL5, TCF3, FAM27C, CYP1B1, PTPN7, FLG, MS4A15, LCN15, TSPAN1, CPO, GRK3, IRF2BP2, WBP4, RTN4, CDCA8, TRAF3IP3,
NUP88, SERINC2, YARS1, CCDC57, MYO1G, SH3BP1, ZNF8, TNFRSF8, RAB8A, PARP14, WNT7A, MIR4799, LPGAT1, SMARCE1, CRCT1, SDC4, DNAJB2, GREB1, HAS3, SCIMP, FBXL8, PRR15L, SLC35D4, CSRNP1, DENND4B,
APBB1IP, MAP3K5, RFC2, CYB561A3, UQCC2, TNFRSF13C, POLR1H, GPSM3, DEXI, CYSTM1, BPGM, ITGAX, ABI3, ERMAP, PRR7-AS1, GHRL, CATSPERE, CCDC28B, RUBCNL, UBE2M, CA2, C1orf74, CD40, MIR492, TRAF3,
DSC2, LYZL1, LAMC1, SGMS1, LARP6, KRT19P2, RIPOR3, SSH2, PRPSAP2, HOXC6, FGFBP1, C5AR1, MDFI, SNORA7A, THBS2, ICAM3, SLC39A5, GSTM4, LYPD3, LOC653160, GPR18, TMEM134, RTEL1, ERBB3, DSC3,
HOXB9, FGFR3, RPPH1, CREB3, MYH14, KLK9, RHEX, CCL22, RAET1L, ZNF605, HLA-DQB1, KANSL1-AS1, HBP1, DSG1, LIMD2, NCOA3, DOK3, DHX15, PDCD1, IL2RG, FXYD3, SLC16A14, OARD1, WDR18, FCHO1,
CCR7, TRAF4, CHD1, KRT15, AHNAK, CRYBG1, SLC1A1, ST8SIA4, FANCA, SLC17A9, CFL1P1, SNORD105, GJB4, DNAI2, CEACAM21, NCR2, ST3GAL1, SYNJ2, HHIP, GSDMB, CCR10, CNNM2, TSPYL6, IKBIP, IKZF2,
TGM1, SIDT1, SLC15A4, ASAH1, ATP6V1G1, CSF2, C1orf122, FDX1, OSBPL9, KDM6B, IFNLR1, MIR425, CSTA, NKG7, TRIM5, PIK3CD-AS1, LINC-PINT, PTPA, RSPH1, FADS1, CDCA4, ZNF45, CD22, GRAP2, TMC8,
SERPINB5, AGR2, COL20A1, ZNF143, KRT80, PDE9A, TMEM230, MIR1470, KRT1, AHCYL2, SULT2B1, BHLHE40, NAPSA, IL12RB1, NAV2, TUBA1C, LIPG, LYPD5, CD86, HPD, C16orf54, STPG3-AS1, MIR4505, LMNA, UBA5,
FBXO24, IQCE, GTF3C4, WWOX, SULF2, FCGBP, TBCEL, RBM38, STRA6, CCDC116, EDDM3B, CHI3L2, RPS6KA1, NFAM1, DSG3, TBC1D23, HLA-DMB, TNFSF14, UBXN1, ELP5, TRPV2, DDIT3, CAP1, TSPO, CNFN,
ALPK1, LGALS1, SERPINB10, DENND2D, FLOT2, CLDN1, RTN3, CLEC4D, TDRD1, PTPN13, CRY2, DLK2, PYGL, JPT1, HLA-DMA, TSPAN12, ZC3H7A, HLA-DRB1, GGA1, RUNX1, EXOC5, SYTL3, PRNP, GNGT2, ARPC1A,
ZNF274, TPT1-AS1, DSC1, LIMK2, MAN1B1, DDX31, STX10, FAM25C, ROM1, KNL1, THBS1, NFKBIE, ARID5A, TFAP2C, PRR14, LGALS7B, ANGPTL6, TNS4, GCLC, TSNAXIP1, IRF2BPL, KRT75, C2orf42, NADK, TOR4A,
ST6GAL1, KLC1, IL1RN, TCEA2, LINC00662, AP3M2, SLC35E3, SEC14L2, PALM2AKAP2, CEACAM6, DPEP1, EBI3, DLG4, QPCTL, CAPS, BCLAF1, MTA3, TMEM37, SRC, TMC6, RPL38, NECTIN4, SNORD93, EIF2S2, LRRK2,
RASSF2, COL12A1, UBR5, CALML3, NRP2, GRHPR, NEURL2, APOBEC3G, SAMD1, ALS2CL, SULT1A4, SERPINE2, MUC17, DOT1L, MIR5193, PRPF39, SLC3A2, TXNDC11, CLIP2, GATA3, MSMP, IFNA2, TMEM150C, MIR933, KLC3,
SPIB, FGR, BCAS1, DUOXA1, MS4A1, EEF1A1, MKNK2, GPR132, RUNX3, ADPGK-AS1, IL7, TSPOAP1, SNORD25, SBSN, MRGBP, TBX21, MGLL, DNAI4, TUBA4B, RFX5, DCAKD, P2RY10, KLK5, RPAIN, AREG,
EMID1, ATG16L2, PGCKA1, KRT5, MIX23, CLDN20, PADI2, PTCH1, FAT1, MIR5708, CD37, DCLRE1A, PMEPA1, AFAP1L2, DDX17, ACP5, A2ML1, ALOX5AP, TMEM268, BIN2, CLEC17A, SULT2A1, ENTPD5, B3GAT3, RCAN1,
CYTIP, SIDT2, CARINH, SMCR5, LOC100130987, ANKRD37, ERCC1, TMEM143, PSMA6, LCP2, LHFPL1, GSR, HOXD-AS2, SHH, ANXA3, LCN2, GUCY1A1, PPP1R13L, NUP62, TRAF1, SERPINB13, BCL2A1, KRT4, FAM89B, IL21R,
INTS3, RFFL, TBC1D10C, SEPTIN9, CD19, CD7, XG, AQP3, BCAS4, ADTRP, RANBP10, CLLU1, CCDC97, EIF3K, DCBLD2, KRT6A, BST2, DUSP12, PPP2CA, NEIL2, LCK, EHF, NFKBID, PPM1M, TRPM4,
VPS4B, SEMA4A, SNORA37, DIAPH2, PIK3R6, LAGE3, IDI1, IL4, ARHGEF39, DUSP2, LINC00265, MIR4329, DENND1C, RGS3, SLC7A8, ZNF521, POMP, MIR3150A, LY86, NHLRC2, LOC100506801, PPAN-P2RY11, CREBBP, BBOF1, ANXA6,
ALOX15B, GMPR2, PCSK2, ZBTB32, SUSD2, PDLIM7, DORIP1, SH2D4B, SERPINB3, GJB3, POMC, TRIM37, MIR22, GAS7, TUT4, GLB1L, FALEC, MAP4K1, NSD1, DUOX1, LRWD1, PLCG2, NXNL2, APLP2, CAPG,
LRRC32, MIR632, SKAP1, IVL, HSF4, RNF43, NOTUM, CD38, LOC100505622, CASP14, LINC00309, PDGFRL, AMZ1, ARIH1, BCL7B, SCEL, FERMT1, THSD4, CUX1, NAB2, ARHGAP12, BTBD7, HCFC2, PTPN2, MIR4462,
ALDH3B2, GTF2H3, SERPINB7, MIR142, KIF13A, GPATCH8, LHX2, CARS1, FCGR2C, SLC35B2, SH3RF2, PGPEP1, RAB12, PPAN, PAGR1, WEE1, PLEK, STX17, ZNF83, SMC5-DT, CEP57L1, KRT6C, OFD1, PTGES3L, LITATS1,
GSDME, STARD13, NLRC5, MIR3188, CCDC69, TNFRSF17, NMB, IRF5, NCF4, ANO1, YTHDF2, RNF215, EPS15L1, IFI27, SGPL1, IL20RB, TNFRSF6B, DDX20, RAB38, TLR6, CXCR3, TP53AIP1, HTR5A-AS1, GLUL, PARD6B,
MAP3K10, NOL4L-DT, SOX12, NDUFV3, GINM1, UTP23, SPG21, LOC100294145, LINC01366, SEC24A, ANKRD33B, CLCA2, RAET1G, ZBTB26, MYH9, CEBPG, POU2F2, RAPGEF3, IFIT1, CPNE5, ZDBF2, BOP1, CTSA, SEMA6A, FRMD8,
CELF2, PARP2, RPL7, ARHGAP32, CLMB, HIVEP2, PRCD, HLA-DRA, MYO1D, ENTPD1, SELPLG, FCER2, FYN, MLPH, AK7, PAPLN, DYNLL2, NOL4L, RPL32, TMEM165, EGR1, LAT2, DRC8, TIFA, COL1A2,
CA12, FNDC8, CCL3, IER2, CTDSP1, AIRIM, ADCY4, CEP15, CCDC126, KRT19, SAMD9, POLD4, ZNF674-AS1, LGALS3, IGFLR1, ADARB2, KRT13, PIK3AP1, USP20, TMEM130, CD59, RNASE7, PLA1A, LPAR5, CSHL1,
TSPAN3, CSH1, KIFAP3, KRTDAP, PLEKHH3, RHOV, ENTPD6, ABCD2, ALOX12B, RFTN1, DVL1, ICOS, DNM2, FRMD6, MIR4767, TMEM119, ELAPOR1, BCL3, WDPCP, SELENOI, RNF103, PRR18, CEACAM5, IRF4, MIR1908,
HOXC5, HSPBAP1, PPP1R18, S1PR2, CREBL2, HMSD, ASCL1, IGFL3, NEK8, CASP6, MAP3K4, LTO1, GPR55, TEX22, MOB3A, CRTAM, PIK3CD, RGL2, CAMTA2, CFLAR, NIBAN1, HCFC1R1, PRPF6, SOWAHA, RAPGEFL1,
MAP4K2, PPP1R13B, GPR183, CD70, GDF6, SH2B3, ZNF423, TFR2, ETFA, TMEM18, ZCCHC7, CCDC107, TPP1, GPR87, ARSG, LOC91450, DHFR2, PCSK4, UPK3BL1, SP140, TIRAP, GOT2, NEUROG2, SLC2A5, MIR623,
MIR4530, CHL1, MT2A, SLC16A3, POU2AF1, CD164, BLNK, RARG, LDB1, AKT2, KRT16, SLAMF1, DENND3, DEGS2, MYCBP2, ARRB2, GCSAM, FCMR, CDC42BPB, GH1, MIR191, LAMC2, TLR10, RASAL3, ARHGEF25,
SLC13A3, MRPL34, MMP10, DNM1P41, NONO, KLK11, ADIRF, SOX15, PPTC7, CLEC16A, TTC39A, YDJC, TFCP2L1, UPK2, NAALAD2, UNC13D, ARHGEF1, GJB5, IGFL1, JUNB, LAMA3, FBXO4, CCNK, PHC3, HAUS8,
USP3-AS1, G0S2, PITPNB, CSK, MEN1, SNHG1, PVRIG, PKN2, CD82, IL6ST, TNFRSF18, SERPINB2, BCL2L10, INHBB, APP, CLIC1, SNRPD3, RHOH, XPR1, DDB2, SMIM45, TNFSF9, MYBPH, PMVK, LGALS8-AS1,
TUBA8, FGD2, PROM2, MZT2B, KCNN3, SNX15, PILRA, WDR73, SLC25A37, KRT31, LNPEP, CLN3, TSPAN14, NTMT1, VDAC1, DOK1, MLLT10, TRMT61A, TP63, MIR641, LINC00244, SRGAP1, DMRT2, MARCKSL1, SYPL1,
UBA6-DT, TEC, ARL6IP5, DUSP22, LINC01281, MRPL38, ZC3H12D, TTLL10, ZDHHC13, PIK3R1, MIR22HG, RAB5B, GPR15LG, IL17C, RAD52, LOC100506990, CTTN, NDUFAF3, PILRB, DRAM2, IRX4, HOMEZ, TTC38, CATSPER2P1, SCD,
ZNF644, MYO1B, ANKRD13D, DDTL, DMXL2, PMEL, TNFRSF14, RBM47, CDC25A, MAP2K3, CALML5, IRF6, ARL10, CIITA, COMMD8, LINC00862, ZNF207, MVP, R3HCC1, SDR42E1, PDXP, AIG1, CAPN8, RHOA, NBEAL2,
PXMP4, MAST3, KLF6, PLD1, FBXO46, TXNIP, PLEKHM2, HLA-DPB1, OPTN, WDFY4, P2RY11, LOC541473, CLDN14, SPSB2, DPP7, FUT8, GRHL3, UCKL1, ZDHHC4, DYNC1H1, FAM25G, ATP8B2, KLK7, ANKRD45, POC1B,
KYNU, SSBP2, CDC20, ZNF267, MYO1C, ST6GALNAC2, KCNJ5-AS1, COCH, MZB1, EMX1, OR14I1, FGGY, ATL1, TLN1, ATP6V1G2, OSCP1, FAHD2B, RNF11, CPLANE1, MYRF-AS1, WIZ, LINC01588, GPAM, UBA3, MYL2,
ERGIC1, ITGB7, PALLD, CRELD1, SCARNA12, PTGES2-DT, DHX35, PPP1R3D, ST6GALNAC4, MMRN2, GALNT10, PTGES3L-AARSD1, NIBAN3, SGPP2, HLA-DQA1, PLEKHG6, BATF, LSP1, HIC1, LCP1, PTPN12, PLEKHA2, S1PR4, HCST, ABCA7,
TNFRSF13B, HIPK3, ACKR3, PISD, CD79B, ZNF365, PTPRVP, ZNRD2, LIX1L, LRPPRC, RNF44, ITGAL, PRMT1, CCDC102A, LAMP3, RCL1, TLR1, NFATC4, YBX3, LSM7, KRT222, ATF2, TMEM154, LGALS7, COX4I2,
ATP6V0D1, TTI2, ODAD1, UBXN11, GPER1, KLK6, CTSZ, NPNT, PTHLH, ZKSCAN8, ATP6V1G2-DDX39B, KRT17, FAM27B, HNRNPA2B1, LDHA, ARHGAP4, MTG1, ITGB2, CHPT1, SSR4P1, SLC75A1, ZNF575, LINC01144, PTAFR, ITGB1BP1,
PTPRC, EVL, SPN, GH2, MAD1L1, EPGN, KCNAB2, ARNT, KRTCAP2, UPK1B, FSCN1, FUT3, MSL3, NOP14-AS1, EPS8L2, UPP1, EBF1, SNRPEP2, AAMP, TFRC, ARMC10, IL23R, SOX18, C1orf116, TTC8,
TACSTD2, LAMB3, TMEM138, MTMR4, IFI30, CENPM, CACNG4, MRPS26, SMAGP, LYSMD2, PLEKHS1, SLC44A2, SERHL2, SIAH2, MIR155HG, CCDC146, ZNF608, CEP126, R3HDM1, AGPAT3, SEMA3C, HRAS, LINC01749, BAX, TGM2,
CLIC4, TMEM40, CCR6, KLK8, LAT, COPS7B, SRCAP, DALRD3, SERF2, NKX3-1, KIF13B, ARL14EP, TPCN2, POLR2J3, KRT14
